Organism: Homo sapiens
Source: ChEA3, ARCHS4 co-expression library
Content: the 300 genes whose expression follows the factor's most closely across public RNA-seq samples

Co-expressed genes (300):
OR7E24 CT47A12 OR7E31P NUTM2HP OR7E101P GGTLC1 SH3RF2 LRRC37A7P TP53TG3B PABPC1P11 TFF1 ATG9B CAPN13 H1-5 OR7E12P ARHGEF15 TNFRSF8 TRAF1 MYH13 TIPE1 CCKAR ARHGAP8 H2BC9 DNAJC5B LAD1
GSTT1 H4C5 IRX2 CBS SLC13A5 CD274 SLAMF7 NUS1P1 FAAP20 BATF SLAMF1 NEUROD4 NFKB2 GREB1 HLA-DPA1 STAT5A HLA-DPB1 TBX2 LAYN TNIP3 CECR7 IL27 IL1RN CYP2T1P CD40
ABRAXAS2 IL2RA KDM6B CPVL HLA-DRA SLCO1A2 CAND2 ACOD1 TRIM21 HLA-DRB1 SOCS3 IGFBP2 RNF19B TNFAIP8 NAPSB CLEC9A KCNC3 CDC42P6 HLA-DQB1 KMT2B BCL2A1 FAM178B MSC ZBED2 PIM3
MED1 IRF4 MCOLN2 APOL4 TNFSF9 MED31 TRIM47 RNF212 TMEM121 ICAM1 ISG15 TNIP1 PAOX CD80 CD48 TNFSF14 NIPAL4 IFI35 GPR132 DUSP5 SLC43A3 MYO1G TAP1 IL15RA KIR3DX1
IRF5 HLA-DRB3 RELB NRG3 ADPRS TNFRSF9 SQOR PFKFB3 IFNG ARFRP1 CYB5R2 FNBP1 ISG20 WARS1 SULF2 BIRC3 NR4A3 EBI3 ERCC6L2 EHD1 LY86 MRPL12 HHATL SPCS1 LILRB4
CD86 SOCS1 HSD17B11 ZNF536 LCP2 TNF PSME2 CLEC4F CCR5 GBP1 GBP2 TMEM201 IL4I1 IDO1 IRF8 TRIP10 DHX58 ARID5A CISH RFTN1 TICAM1 HLA-DQA2 CCL17 TMEM143 DPRX
CD74 EPSTI1 ULK1 TWF2 GRAMD1A LACTB LAP3 NFKB1 FCAR WDFY4 SIGLEC1 ZBTB32 STX11 HLX IFIH1 PLEK RAMACL LY75 NFKBIE SLC15A3 CD83 PLAUR SOD2 SLC2A6 IFI16
LILRB2 OAS2 KHDC1L RPL24P8 CCL22 CCL4 FOXR1 BCL3 NINJ1 SAP30BP WDR46 GPR171 RBM8B TXN HAPLN3 LCP1 MAP3K8 SAMSN1 IL10RA INSIG1 EMILIN2 PTPN1 IER5 CD1C LY96
HLA-DMA TP53I13 IFIT3 ADORA2A DDX60L RHOG FLVCR2 RNASE6 IRF7 FFAR3 IL2RB TPRG1 REL ATF4P4 PSMB8 DRAM1 PTGFRN SH2D2A HLA-DMB CGAS OSCAR BCL2L11 MTHFD2 MBD2 ZC3H12D
SPHK1 AIF1 TNFRSF1B CPED1 SNX8 KIAA2012 POLE4 XCR1 FOLR2 UNC93B1 LILRB1 MAPKAPK2 MX1 RSAD2 CD53 CTSZ SNX10 USP12 IL21R FCER2 STK4 LGALS9 GPR31 ZC3H12A CYTIP
SLC6A14 TRAF3 FCAMR PLAGL2 TYMP LAMP3 BST2 IFI44 CCL3 PML ARPC1B ZNF267 CD1A DOCK10 ABTB2 PSME1 USP18 AMPD3 CLECL1 HCK AIM2 TNFAIP2 PSMB10 ARHGAP31 RAB7B
CXCL10 SBNO2 STAT1 TAP2 SRM PARP12 P2RY6 FCER1G LPXN MDFIC SUSD6 OAZ1 APOBEC3G CRTAM CMPK2 IL26 TMEM106A EIF5AP4 NMI DDX39A PSMB9 GABPB1 CCRL2 MX2 PILRA

Transcription factor: BATF3 (basic leucine zipper ATF-like transcription factor 3)
